acheiropody
Mus musculus, Rat Genome Database disease ontology annotations

An osteochondrodysplasia characterized by a lack of formation of the distal extremities has material basis in mutation in the LMBR1 gene.

Identifier: DOID:0050603
Synonyms: acheiropodia; ACHP; Brazilian type acheiropody; Horn-Kolb syndrome
Parent terms: is a autosomal recessive disease; is a osteochondrodysplasia; is a Congenital Foot Deformities; is a Congenital Hand Deformities
Evidence codes: IAGP association of genotype and phenotype; ISO sequence orthology

Genes annotated directly (1):
- Lmbr1 (limb region 1): IAGP from MouseDO; ISO from CTD; ISO from OMIM; 1 more
